# inviable after spore germination, without cell division, lysed cell

Organism: Schizosaccharomyces pombe
Source: PomBase single-locus phenotype annotations

A phenotype in which a spore germinates to produce an inviable cell that does not divide, and eventually lyses.

Genes whose perturbation gives this phenotype (2):
- sbg1 (actinomyosin ring linker protein Sbg1): sbg1delta (deletion, microscopy) PMID:27898700
- arc1 (ARP2/3 actin-organizing complex WD repeat subunit Sop2): arc1delta (deletion, cell growth assay) PMID:8978670

Identifier: FYPO:0005469
Synonyms: inviable after spore germination, undivided lysed cell; inviable following spore germination, without cell division, with cell lysis; inviable germinated spore, without cell division, with cell lysis; lethal after spore germination, without cell division, with cell lysis
Parent terms: is a inviable after spore germination, without cell division
